Organism: Sus scrofa
Source: Gene Ontology annotations
Aspect: molecular function
Evidence codes: IEA electronic annotation

Genes annotated directly (2):
- NCL: enables, IEA
- TOPORS (TOP1 binding arginine/serine rich protein, E3 ubiquitin ligase): enables, IEA

GO term: DNA topoisomerase binding
Binding to a DNA topoisomerase.
Identifier: GO:0044547
Parent terms: is a enzyme binding
